NSC-645827
Homo sapiens, DSigDB

Evidence: PubChem bioassay activity

Targets (11):
- NR5A2 (nuclear receptor subfamily 5 group A member 2)
- DNMT1 (DNA methyltransferase 1)
- EYA2 (EYA transcriptional coactivator and phosphatase 2): Potency 1.6947 uM
- IDH1 (isocitrate dehydrogenase (NADP(+)) 1): Potency 23.1093 uM
- RACGAP1 (Rac GTPase activating protein 1): IC50 62.56 uM
- SIX1 (SIX homeobox 1)
- NR5A1 (nuclear receptor subfamily 5 group A member 1)
- IL1B (interleukin 1 beta)
- FEN1 (flap structure-specific endonuclease 1): Potency 8.4921 uM; Potency 12.5893 uM
- TDP1 (tyrosyl-DNA phosphodiesterase 1): Potency 0.1836 uM
- MITF (melanocyte inducing transcription factor): AC50_uM 4.731 uM; AC50_uM 46.048 uM
